Disease: retinitis pigmentosa-juvenile cataract-short stature-intellectual disability syndrome
Species: Homo sapiens
Database: GenCC gene-disease validity submissions
Identifier: MONDO:0014495

Genes (1):
- RDH11 (retinol dehydrogenase 11): limited (autosomal recessive, Ambry Genetics); strong (autosomal recessive, Labcorp Genetics (formerly Invitae)) PMID:15790565 PMID:24916380; supportive (autosomal recessive, Orphanet) PMID:24916380; limited (autosomal recessive, G2P) PMID:24916380; 1 more
